p53 binding
Homo sapiens, Gene Ontology annotations

Binding to one of the p53 family of proteins.

Identifier: GO:0002039
Parent terms: is a protein binding
Aspect: molecular function
Evidence codes: EXP inferred from experiment; IBA biological aspect of ancestor; IDA direct assay; IEA electronic annotation; IPI physical interaction; ISS sequence or structural similarity

Genes annotated directly (62):
- RNF125 (ring finger protein 125): enables, IPI with TP53 PMID:25591766
- USP10 (ubiquitin specific peptidase 10): enables, IPI with TP53 PMID:20096447
- ZNF385A (zinc finger protein 385A): enables, IPI with TP53 PMID:17719541
- EHMT2 (euchromatic histone lysine methyltransferase 2): enables, IPI with TP53 PMID:20118233; IEA
- TRIM24 (tripartite motif containing 24): enables, IPI with TP53 PMID:19556538; IEA
- SETD7 (SET domain containing 7, histone lysine methyltransferase): enables, IPI with TP53 PMID:17108971
- ANKRD1 (ankyrin repeat domain 1): enables, IPI with UniProtKB:P02340 PMID:20599664
- BRD4 (bromodomain containing 4): enables, IDA PMID:23317504
- KDM1A (lysine demethylase 1A): enables, IPI with TP53 PMID:17805299; IPI with TP53 (has input TP53) PMID:26334721
- DAXX (death domain associated protein): enables, IPI with TP53 PMID:16845383
- TP73 (tumor protein p73): enables, IPI with TP53 PMID:25417702; IEA
- SMARCB1 (SWI/SNF related BAF chromatin remodeling complex subunit B1): enables, IPI with TP53 PMID:11950834
- HTT (huntingtin): enables, IPI with TP53 PMID:10823891
- NTRK3 (neurotrophic receptor tyrosine kinase 3): enables, IPI with TP53 PMID:23027130
- MUL1 (mitochondrial E3 ubiquitin protein ligase 1): enables, IPI with TP53 PMID:21597459
- MSX1 (msh homeobox 1): enables, IPI with TP53 PMID:15705871
- HDAC1 (histone deacetylase 1): enables, IPI with TP53 PMID:23629966
- BRCA1 (BRCA1 DNA repair associated): enables, IDA (has input TP53) PMID:15571721
- SMYD2 (SET and MYND domain containing 2): enables, IPI with TP53 PMID:17108971
- RNF34 (ring finger protein 34): enables, IPI with TP53 PMID:17121812; IPI with TP53 PMID:18382127; IEA
- HSPD1 (heat shock protein family D (Hsp60) member 1): enables, IPI with TP53 PMID:18086682
- TAF9 (TATA-box binding protein associated factor 9): enables, IPI with UniProtKB:P10361 PMID:11278372
- RFFL (ring finger and FYVE like domain containing E3 ubiquitin protein ligase): enables, IPI with TP53 PMID:17121812; IPI with TP53 PMID:18382127; IEA
- DAZAP2 (DAZ associated protein 2): enables, IPI with TP53 PMID:33591310
- TP53 (tumor protein p53): enables, IPI with TP73 PMID:25417702; IPI with TP63 PMID:25417702
- CREBBP (CREB binding lysine acetyltransferase): enables, IPI with TP53 PMID:9194565
- BRD7 (bromodomain containing 7): enables, IPI with TP53 PMID:20228809
- RCHY1 (ring finger and CHY zinc finger domain containing 1): enables, IPI with TP53 PMID:19043414; IPI with TP53 PMID:19483087
- SMARCA4 (SWI/SNF related BAF chromatin remodeling complex subunit ATPase 4): enables, IPI with TP53 PMID:11950834
- STK11 (serine/threonine kinase 11): enables, IDA PMID:11430832
- CDKN2AIP (CDKN2A interacting protein): enables, IDA PMID:15109303
- NUAK1 (NUAK family kinase 1): enables, IPI with TP53 PMID:21317932
- MAPKAPK5 (MAPK activated protein kinase 5): enables, IDA PMID:17254968; IEA
- PSME3 (proteasome activator subunit 3): enables, IDA PMID:18309296
- PTTG1IP (PTTG1 interacting protein): enables, IPI with TP53 PMID:24506068
- CHD8 (chromodomain helicase DNA binding protein 8): enables, ISS; IEA
- TP53BP1 (tumor protein p53 binding protein 1): enables, IPI with TP53 PMID:14985081; IPI with TP53 PMID:17805299
- ARMC10 (armadillo repeat containing 10): enables, IPI with TP53 PMID:17904127
- RFWD3 (ring finger and WD repeat domain 3): enables, IPI with TP53 PMID:20173098
- PPP1R13B (protein phosphatase 1 regulatory subunit 13B): enables, IEA; IBA
- TAF3 (TATA-box binding protein associated factor 3): enables, IBA; IEA
- TRIAP1 (TP53 regulated inhibitor of apoptosis 1): enables, IPI with TP53 PMID:15735003
- HIF1A (hypoxia inducible factor 1 subunit alpha): enables, EXP (has input TP53) PMID:15629713; IDA (has input TP53) PMID:15629713; IPI with TP53 PMID:15629713
- TAF1 (TATA-box binding protein associated factor 1): enables, IPI with TP53 PMID:15053879
- DUSP26 (dual specificity phosphatase 26): enables, IPI with TP53 PMID:20562916
- GSK3B (glycogen synthase kinase 3 beta): enables, IDA PMID:14744935
- TP53BP2 (tumor protein p53 binding protein 2): enables, IPI with TP53 PMID:14985081; IEA; IBA
- TP63 (tumor protein p63): enables, IPI with TP53 PMID:25417702; IEA
- MDM2 (MDM2 proto-oncogene): enables, IPI with TP53 PMID:15053879; IPI with TP53 PMID:20173098; IPI with TP73 PMID:25417702; IPI with TP63 PMID:25417702; 2 more
- EHMT1 (euchromatic histone lysine methyltransferase 1): enables, IPI with TP53 PMID:20118233; IEA
- BLM (BLM RecQ like helicase): enables, IPI with TP53 PMID:11781842
- NOP53 (NOP53 ribosome biogenesis factor): enables, IPI with TP53 PMID:22522597
- TEP1 (telomerase associated protein 1): enables, IPI with TP53 PMID:10597287
- TP53RK (TP53 regulating kinase): enables, IDA PMID:11546806
- USP7 (ubiquitin specific peptidase 7): enables, IDA PMID:20096447
- MUC1 (mucin 1, cell surface associated): enables, IPI with TP53 PMID:15710329
- PRMT5 (protein arginine methyltransferase 5): enables, IPI with TP53 PMID:19011621
- CDKN2A (cyclin dependent kinase inhibitor 2A): enables, IPI with TP53 PMID:9529249
- ZNF385B (zinc finger protein 385B): enables, IPI with TP53 PMID:22945289
- PLK3 (polo like kinase 3): enables, IDA PMID:11447225
- RNF20 (ring finger protein 20): enables, IDA PMID:16337599
- SIRT1 (sirtuin 1): enables, IPI with TP53 PMID:11672523; IEA

Genes annotated directly: enables, IEA (9):
AXIN1 BCL2L12 CDK5 EEF2 EP300 GATA1 KDM8 POU4F2 TRIM29

Complexes and other annotated entities (1):
- SAGA complex, KAT2A variant: enables, IPI PMID:18250150
